Compounds and their targets, Probes & Drugs
Organism: Homo sapiens
Each line gives the genes, then the name.

ORAI1 (blocker; cellular pActivity 5.31) -> compound 4k [PMID: 39232360]
ORAI1 (cellular pActivity 6.0); STIM1 (cellular pActivity 6.0) -> GSK-5498A
ORAI1 (cellular pActivity 6.64); STIM1 (cellular pActivity 6.64) -> Synta66
ORF1 (inhibitor; covalent) -> PD138022
ORF1 (inhibitor; covalent) -> PD138044
ORF1 (inhibitor; covalent) -> PD193297
ORF1 (inhibitor; covalent) -> PD193471
ORF1 (inhibitor; covalent) -> PD194219
ORF1 (inhibitor; covalent) -> PD194234
ORF1 (inhibitor; covalent) -> PD194236
ORF1 (inhibitor; covalent) -> PD194648
ORF1 (inhibitor; covalent) -> PD194651
ORF1 (inhibitor; covalent) -> PD194970
ORF1 (inhibitor; covalent) -> PD194975
ORF1 (inhibitor; covalent) -> PD195171
ORF1 (inhibitor; covalent) -> PD195296
ORF1 (inhibitor; covalent) -> PD195298
ORF1 (inhibitor; covalent) -> PD195301
ORF1 (inhibitor; covalent) -> PD195303
ORF1 (inhibitor; covalent) -> PD195396
ORF1 (inhibitor; covalent) -> PD195399
ORF1 (inhibitor; covalent) -> PD195481
ORF1 (inhibitor; covalent) -> PD195557
ORF28 (biochemical pActivity 6.34); UL30 (biochemical pActivity 6.3); UL54 (biochemical pActivity 6.4) -> PD119235
OSBP (biochemical pActivity 6.92) -> PD018879
OSBP (biochemical pActivity 7.8); OSBP2 (biochemical pActivity 7.15) -> OSW-1
OTC (biochemical pActivity 6.89) -> N-(Phosphonoacetyl)-L-Ornithine
OTUB2 (inhibitor; covalent) -> PD193119
OTUB2 (inhibitor; covalent) -> PD193127
OTUB2 (inhibitor; covalent) -> PD193128
OTUB2 (inhibitor; covalent) -> PD193130
OTUB2 (inhibitor; covalent) -> PD193132
OTUB2 (inhibitor; covalent) -> PD193133
OTUB2 (inhibitor; covalent) -> PD193134
OTUB2 (inhibitor; covalent) -> PD193135
OTUB2 (inhibitor; covalent) -> PD193136
OTUB2 (inhibitor; covalent) -> PD193416
OTULIN (inhibitor; covalent) -> PD194708
OXA-1 (biochemical pActivity 6.82) -> BLI-489
OXA-10 (binding agent; covalent); BLACTX-M-15 (binding agent; covalent); BLAPDC (binding agent; covalent) -> PD193524
